Organism: Homo sapiens
Source: Harmonizome dataset Reactome Pathways 2024
Set type: pathway
Association: protein-pathway associations from curated pathways
Measurement: association by literature curation

Genes (20):
FGF1 FGF16 FGF17 FGF18 FGF19 FGF2 FGF20 FGF23 FGF4 FGF6 FGF8 FGF9 FGFR4 GRB2 HRAS KLB KRAS NRAS SHC1 SOS1

Set: SHC-mediated cascade:FGFR4
Link: https://reactome.org/PathwayBrowser/#/R-HSA-5654719
